Relations of Homo sapiens FZD9 in curated interaction databases, through Pathway Commons

FZD9 interacts with KRTAP10-3 (BioGRID) [PMID 25416956]; MDFI (BioGRID/HPRD) [PMID 16189514]; SIAH1 (BioGRID) [PMID 25416956]; TMEM79 (BioGRID) [PMID 32924931]; WNT1 (HPRD) [PMID 9147651]; WNT2 (HPRD) [PMID 12138115, 19038973]; WNT7A (HPRD) [PMID 15705594].